ceramide binding
Bos taurus, Gene Ontology annotations

Binding to a ceramide, a class of lipids composed of sphingosine linked to a fatty acid. Ceramides are a major component of cell membranes.

Identifier: GO:0097001
Parent terms: is a sphingolipid binding
Child terms with annotated genes: ganglioside binding (4); ceramide 1-phosphate binding (6)
Aspect: molecular function
Evidence codes: IEA electronic annotation; ISS sequence or structural similarity

Genes annotated directly (5):
- CERT1 (ceramide transporter 1): enables, IEA
- CLN8 (CLN8 transmembrane ER and ERGIC protein): enables, IEA
- LAPTM4B (lysosomal protein transmembrane 4 beta): enables, ISS
- PLEKHA8 (pleckstrin homology domain containing A8): enables, ISS; IEA
- VDAC2 (voltage dependent anion channel 2): enables, ISS; IEA

Further genes annotated to more specific terms (8):
- CLIP3 (CAP-Gly domain containing linker protein 3)
- CPTP (ceramide-1-phosphate transfer protein)
- EPDR1 (ependymin related 1)
- GLTP (glycolipid transfer protein)
- GLTPD2 (glycolipid transfer protein domain containing 2)
- MAG (myelin associated glycoprotein)
- PLA2G4A (phospholipase A2 group IVA)
- PSAP (prosaposin)
